# thrombospondin receptor activity

Organism: Gallus gallus
Source: Gene Ontology annotations
Aspect: molecular function
Evidence codes: IBA biological aspect of ancestor; IEA electronic annotation

Combining with thrombospondin and transmitting the signal to initiate a change in cell activity.

Genes annotated directly (3):
- CD36 (CD36 molecule): enables, IEA
- CD47 (CD47 molecule): enables, IEA; IBA
- SDC4 (syndecan 4): enables, IBA; IEA

Identifier: GO:0070053
Parent terms: is a signaling receptor activity
